# mouth disease

Organism: Drosophila melanogaster
Source: Alliance of Genome Resources disease annotations
Further genes annotated only to more specific terms: 322
Evidence codes: IEA electronic annotation

A gastrointestinal system disease that is located in the mouth.

Associated genes (23):
- Egfr (Epidermal growth factor receptor): marker via orthology, IEA based on Erbb2 (Rno), Erbb3 (Rno)
- Ras85D (Ras oncogene at 85D): marker via orthology, IEA based on Nras (Rno); IEA based on Hras (Rno)
- GstT3 (Glutathione S transferase T3): implicated via orthology, IEA based on GSTT1 (Hsa)
- GstT1 (Glutathione S transferase T1): implicated via orthology, IEA based on GSTT1 (Hsa)
- Toll-9 (Toll-9): marker via orthology, IEA based on TLR2 (Hsa)
- dpp (decapentaplegic): marker via orthology, IEA based on BMP4 (Hsa)
- Psi (P-element somatic inhibitor): marker via orthology, IEA based on FUBP1 (Hsa)
- Klp3A (Kinesin-like protein at 3A): implicated via orthology, IEA based on KIF4A (Hsa)
- XRCC1 (XRCC1): implicated via orthology, IEA based on XRCC1 (Hsa)
- Sod2 (Superoxide dismutase 2 (Mn)): implicated via orthology, IEA based on SOD2 (Hsa)
- GstT2 (Glutathione S transferase T2): implicated via orthology, IEA based on GSTT1 (Hsa)
- p53 (p53): implicated via orthology, IEA based on TP53 (Hsa) | marker via orthology, IEA based on TP53 (Hsa), Tp53 (Rno)
- GstT4 (Glutathione S transferase T4): implicated via orthology, IEA based on GSTT1 (Hsa)
- htl (heartless): marker via orthology, IEA based on Fgfr1 (Rno)
- Hsp60D (Heat shock protein 60D): marker via orthology, IEA based on HSPD1 (Hsa)
- Hsp60A (Heat shock protein 60A): marker via orthology, IEA based on HSPD1 (Hsa)
- Tehao (tehao): marker via orthology, IEA based on TLR2 (Hsa), TLR4 (Hsa)
- Xpd (Xeroderma pigmentosum D): implicated via orthology, IEA based on ERCC2 (Hsa)
- Hsp60B (Heat shock protein 60B): marker via orthology, IEA based on HSPD1 (Hsa)
- pnt (pointed): marker via orthology, IEA based on Ets1 (Rno)
- Hsp60C (Heat shock protein 60C): marker via orthology, IEA based on HSPD1 (Hsa)
- Tl (Toll): marker via orthology, IEA based on TLR2 (Hsa), TLR4 (Hsa)
- btl (breathless): marker via orthology, IEA based on Fgfr1 (Rno)

Identifier: DOID:403
Synonyms: mouth diseases
Parent terms: is a sensory system disease; is a gastrointestinal system disease; is a Stomatognathic Diseases
Child terms with annotated genes: dental radicular dysplasia (1); mucositis (12); salivary gland disease (24); tooth disease (79); tongue disease (27); Behcet's disease (40); facial nerve disease (13); periodontal disease (35); oral submucous fibrosis (27); Mouth Abnormalities (62); Mouth Neoplasms (108); lip disease (64); stomatitis (8); oral mucosa leukoplakia (29)
